# G79568CQ

Organism: Homo sapiens
Source: Enrichr library GlyGen Glycosylated Proteins 2022
Set type: proteins carrying a glycan
Resource: https://www.glygen.org/

Genes (25):
AFP ASPN BGN CD59 CGA CGB3 COL12A1 COL6A2 CSN1S1 EPO FBN1 FN1 HP ITIH4 JCHAIN KLK3 LAMP2 LTF PIGR PTGDS PTPRC STT3B THBS1 TSPAN3 VWF
